Transcription factor: CREM (cAMP responsive element modulator) (part 3 of 6)
Species: Homo sapiens
Database: UniBind robust binding sites
Method: ChIP-seq peaks with a well-placed motif match, within 1000 bases of a transcription start site; from most of the collection's experiments

Genes with a site, most supported first, continued:
ZNF236-DT, NFATC1, CTDP1, CTDP1-DT, AC068473.5, SLC66A2, AC090360.1, RBFA, MADCAM1, FSTL3, PALM, PTBP1, KISS1R, ARID3A, ENSG00000279753, ARHGAP45, GPX4, SBNO2, MIDN, ENSG00000288704, CIRBP, CIRBP-AS1, FAM174C, C19orf25, PLK5,
AC027307.1, MEX3D, ATP8B3, REXO1, KLF16, AC012615.1, ABHD17A, MKNK2, IZUMO4, MOB3A, AP3D1, PLEKHJ1, SF3A2, TIMM13, LMNB2, SLC39A3, ENSG00000267001, THOP1, ZNF555, ZNF57, ENSG00000288906, GNA15-DT, NFIC, FZR1, MFSD12,
AC005786.2, ENSG00000266959, ENSG00000279590, CACTIN, TJP3, APBA3, DAPK3, PIAS4, ZBTB7A, SIRT6, ANKRD24, UBXN6, AC011498.1, HDGFL2, DPP9, ENSG00000290068, PTPRS, MICOS13, LONP1, CATSPERD, ENSG00000289543, SLC25A23, DENND1C, TNFSF9, MIR6791,
SH2D3A, PEX11G, STXBP2, AC008763.1, ENSG00000269711, EVI5L, AC010336.1, MAP2K7, CERS4, CD320, HNRNPM, ENSG00000279827, NFILZ, ZNF561, ZNF561-AS1, FBXL12, PIN1, PIN1-DT, PPAN, PPAN-P2RY11, MIR4322, ICAM5, ENSG00000167807, FDX2, KEAP1,
CDKN2D, QTRT1, DNM2, MIR638, TMED1, C19orf38, YIPF2, TIMM29, SMARCA4, SPC24, PRKCSH, ODAD3, ZNF799, ENSG00000268744, WDR83OS, ENSG00000269590, DHPS, ENSG00000285589, HOOK2, SYCE2, MIR5695, GADD45GIP1, TRMT1, NACC1, IER2,
ENSG00000213253, MRI1, C19orf53, AC008686.1, BRME1, CC2D1A, PALM3, MISP3, MIR1199, ENSG00000266913, TECR, DNAJB1, MIR639, BRD4, LOC124904643, AP1M1, AC020911.3, KLF2, AC008764.7, SMIM7, ENSG00000268790, HAUS8, MYO9B, BABAM1, ENSG00000269307,
ANO8, GTPBP3, MVB12A, AC010319.3, FCHO1, ARRDC2, IFI30, JUND, MIR3188, PGPEP1, FKBP8, KLHL26, SUGP2, ARMC6, ENSG00000213999, GATAD2A, GMIP, ZNF91, ANKRD27, RGS9BP, NUDT19, ENSG00000267475, CEBPA, CEBPA-DT, PEPD,
GPI, ZNF30, ENSG00000270876, GRAMD1A, ENSG00000269303, LSR, USF2, HAMP, LINC01531, GAPDHS, ETV2, ZBTB32, IGFLR1, NFKBID, ZFP82, ZNF566, ZNF566-AS1, AC092295.1, ZNF260, ZNF529, ZNF529-AS1, ZNF382, ZNF829, ZNF568, ZNF585B,
ZNF571-AS1, ZNF607, ENSG00000267552, DPF1, YIF1B, CATSPERG, RINL, GMFG, SAMD4B, AC011445.2, RPS16, TIMM50, EID2, FBL, ZNF546, MAP3K10, AKT2, SPTBN4, SHKBP1, LTBP4, NUMBL, ITPKC, COQ8B, AXL, HNRNPUL1,
DMAC2, AC243960.3, ENSG00000289298, GSK3A, ENSG00000279539, ERF, ENSG00000268643, CIC, ENSG00000213904, XRCC1, PINLYP, L34079.3, ZNF428, SMG9, AC006213.2, ENSG00000267191, ZNF284, ZNF234, ENSG00000289428, ENSG00000267188, ZNF229, ZNF180, ENSG00000288773, CLPTM1, AC011481.1,
GEMIN7, PPP1R37, ENSG00000267348, NKPD1, TRAPPC6A, BLOC1S3, ERCC2, EML2-AS1, ENSG00000279407, ENSG00000267395, SYMPK, FOXA3, CCDC61, PNMA8C, PRKD2, SLC1A5, NPAS1, BBC3, CCDC9, AC008532.1, NAPA, EMP3, SYNGR4, TMEM143, LMTK3,
AC022154.1, DBP, NUCB1, DHDH, BAX, LHB, CGB2, ENSG00000267335, CGB1, SNRNP70, LIN7B, PIH1D1, RCN3, SCAF1, AP2A1, MED25, PTOV1, PNKP, TBC1D17, AKT1S1, VRK3, ZNF473, IZUMO2, ENSG00000142539, GARIN5A,
EMC10, KLKP1, CTU1, ENSG00000268889, ENSG00000269181, ZNF175, ENSG00000289967, ZNF649, PPP2R1A, ZNF836, ENSG00000267827, AC010320.1, ZNF766, ZNF610, ENSG00000269646, ZNF347, ZNF761, TPM3P9, CNOT3, RPS9, AC245052.1, LENG9, PPP1R12C, AC010327.8, ENSG00000267110,
DNAAF3, LOC124904795, SYT5, ZNF579, ZNF524, FIZ1, ZNF787, ZSCAN5A-AS1, AC006116.9, ZNF542P, ZNF548, ENSG00000269533, ZNF773, ZNF530, ZNF134, ZNF211, ENSG00000268750, ZNF587B, ZNF587, ZNF606, ZNF606-AS1, ENSG00000288830, LOC124904784, ZNF274, ZNF544,
ENSG00000283515, A1BG-AS1, ZNF837, ZNF446, AC012313.7, ACP1, AC108488.1, RPS7, LOC124907726, COLEC11, ENSG00000236790, ID2, ITGB1BP1, CPSF3, KLF11, RRM2, GREB1, AC008164.1, SMC6, GEN1, WDR35, WDR35-DT, HS1BP3, ENSG00000235497, ATAD2B,
UBXN2A, PFN4, ENSG00000276087, ITSN2, ENSG00000289567, KIF3C, HADHA, HADHB, KHK, PREB, MPV17, ZNF513, NRBP1, ZNF512, ENSG00000259080, CCDC121, GPN1, SUPT7L, SLC4A1AP, MRPL33, ENSG00000227938, PPP1CB, LOC100505774, LBH, YIPF4,
LTBP1, HEATR5B, GPATCH11, SULT6B1, CEBPZOS, LINC03063, CDC42EP3, RNU6-951P, HNRNPLL, SRSF7, SOS1, EML4, EML4-AS1, COX7A2L, MTA3, AC010883.3, SRBD1, PRKCE, RHOQ, ATP6V1E2, CRIPT, PIGF, TTC7A, MCFD2, CALM2,
ENSG00000273269, PPP1R21, ENSG00000272663, PSME4, AC008280.3, SPTBN1, EML6, RTN4, PPP4R3B-DT, PPP4R3B, VRK2, AC068193.1, BCL11A, PAPOLG, REL, REL-DT, SANBR, AHSA2P, XPO1, LOC107985767, ENSG00000289855, CCT4, EHBP1, MDH1, WDPCP,
UGP2, ENSG00000289943, AC012368.1, LINC02579, ENSG00000226756, SERTAD2, ENSG00000288986, LINC02245, SLC1A4, RAB1A, C1D, PPP3R1-AS1, APLF, FBXO48, GFPT1, NFU1, AAK1, SNRNP27, PCBP1-AS1, PCBP1, LINC01816, C2orf42, ADD2, NAGK, AC007881.3,
MCEE, MPHOSPH10, PAIP2B, EMX1, SFXN5, SMYD5, EGR4, TPRKB, MTHFD2, RTKN, WBP1, MRPL53, TTC31, CCDC142, PCGF1, HK2, HK2-DT, POLE4, GCFC2, AC005034.6, TMSB10, VAMP5, TMEM150A, ST3GAL5, ENSG00000232504,
RNF103, ZNF514, ZNF2, ENSG00000289685, ENSG00000204685, STARD7, CIAO1, SNRNP200, NCAPH, ARID5A, KANSL3, ANKRD39, SEMA4C, UNC50, COA5, AC079447.1, C2orf15, REV1, CNOT11, SULT1C4, LIMS1, CCDC138, MTLN, MIR4435-2HG, ZC3H8,
POLR1B, CHCHD5, ENSG00000237753, IL1A, PSD4, INSIG2, ENSG00000226856, PTPN4, RNU4ATAC, ENSG00000265451, NIFK, MAP3K2, MAP3K2-DT, AC068282.2, SFT2D3, SAP130, LINC03124, RAB3GAP1, R3HDM1, ZRANB3, UBXN4, MCM6, DARS1, DARS1-AS1, HNMT,
QTMAN, ZEB2, ENSG00000229143, ACVR2A, ORC4, MBD5, KIF5C, ARL5A, STAM2, AC079790.2, ARL6IP6, PRPF40A, NR4A2, PKP4, CCDC148, WDSUB1, BAZ2B-AS1, BAZ2B, PSMD14, PSMD14-DT, IFIH1, GCA, BBS5, ENSG00000251569, GAD1,
AC007405.2, TLK1, DYNC1I2, METAP1D, DLX2, DLX2-DT, PDK1, ENSG00000225205, CIRSR, SCRN3, ATF2, MIR933, AC096649.1, AGPS, AGPS-DT, IFT70A, RBM45, OSBPL6, PRKRA, PJVK, PLEKHA3, ITPRID2, ZC3H15, CALCRL, ORMDL1,
PMS1, MFSD6, NAB1, AC006460.2, AC005540.1, STAT4-AS1, NABP1, ENSG00000288900, STK17B, PGAP1, ANKRD44, ENSG00000225979, SF3B1, HSPD1, MOB4, SPATS2L, CFLAR, CASP10, FAM117B, ICA1L, CARF, WDR12, INO80D, ENSG00000227946, NDUFS1,
EEF1B2, FZD5, PIKFYVE, RPE, KANSL1L, AC006994.2, FN1, ENSG00000230695, XRCC5, MARCHF4, ENSG00000233143, ARPC2, AAMP, PNKD, TMBIM1, CATIP-AS1, ENSG00000288819, CTDSP1, AC021016.3, USP37, CNOT9, WNT10A, CDK5R2, MIR3131, CNPPD1,
RETREG2, ZFAND2B, ANKZF1, ATG9A, TUBA4A, TUBA4B, DNPEP, EPHA4, AC079834.2, FARSB, TRIP12, FBXO36, SP140, SP110, CAB39, AC017104.3, NUCLEOLIN, LINC00471, MIR1244-1, COPS7B, PDE6D, EIF4E2, TIGD1, MIR5001, SCLY,
ASB1, GPC1, ANKMY1, DUSP28, MTERF4, ENSG00000289253, PPP1R7, PASK, HDLBP, SEPTIN2, ATG4B, THAP4, D2HGDH, AC114730.1, LINC03100, ENSG00000291147, NRSN2, SRXN1, STK35, NOP56, MIR1292, IDH3B, ENSG00000228293, MRPS26, UBOX5,
FASTKD5, LZTS3, ENSG00000289183, DNAAF9, ENSG00000288577, ATRN, ADISSP, CDC25B, CENPB, MAVS, PRNP, TMEM230, PCNA, CDS2, GPCPD1, CHGB, CRLS1, JAG1, SPTLC3, TASP1, SNRPB2, AL034428.1, DSTN, RRBP1, SNX5,
MGME1, DZANK1, POLR3F, DTD1, RALGAPA2, FOXA2, LINC00656, ENSG00000279164, NXT1, GZF1, CST3, APMAP, AL035661.2, ENTPD6, PYGB, ABHD12, GINS1, NANP, ZNF337-AS1, HM13, TTLL9, XKR7, COMMD7, ENSG00000285382, CBFA2T2,
E2F1, PXMP4, ZNF341, LOC124904890, RALY, RALY-AS1, EIF2S2, AHCY, MAP1LC3A, PIGU, MYH7B, GSS, MMP24OS, UQCC1, CPNE1, RBM12, ROMO1, NFS1, PHF20, SCAND1, AL035420.1, NORAD, DSN1, RBL1, AL136172.1,
TTI1, RPRD1B, SNHG17, ACTR5, PPP1R16B, TOP1, ZHX3, SRSF6, ENSG00000288000, OSER1, OSER1-DT, TTPAL, SERINC3, TOMM34, STK4, PIGT, ZSWIM1, SLC12A5, SLC12A5-AS1, TP53RK, ENSG00000271784, LOC101927377, ENSG00000289329, ENSG00000289848, NCOA3,
AL137078.2, ARFGEF2, B4GALT5, SLC9A8, RNF114, CEBPB, CEBPB-AS1, LINC01270, PTPN1, RIPOR3, ZFP64, ENSG00000235415, RTF2, RAE1, RBM38, ENSG00000218018, PCK1, PMEPA1, NKILA, RAB22A, ENSG00000291067, VAPB, STX16, STX16-NPEPL1, GNAS,
ENSG00000225806, FAM217B, PPP1R3D, LSM14B, ENSG00000289236, PSMA7, SS18L1, MTG2, ENSG00000289537, ENSG00000130703, ADRM1, RPS21, RPS21-DT, AL357033.3, ENSG00000277496, TCFL5, MIR124-3, YTHDF1, LOC105372725, PPDPF, FNDC11, HELZ2, GMEB2, MHENCR, C20orf204,
SAMSN1, AJ009632.2, CXADR, BTG3, MIR155, APP, HEMK2, ENSG00000156273, GRIK1-AS3, SOD1, ENSG00000234509, URB1, ENSG00000256073, IFNAR2, IFNAR2-IL10RB, ENSG00000223799, IL10RB, DNAJC28, DONSON, ITSN1, CRYZL1, LOC124905013, KCNE1, RCAN1, ENSG00000159216,
CHAF1B, HLCS, PIGP, TTC3, ETS2, BRWD1, ENSG00000255568, GET1, GET1-SH3BGR, MX2, MX1, ENSG00000227702, AP001619.1, U2AF1, ENSG00000286549, PDXK, TRAPPC10, CFAP410, AP001062.2, SUMO3, ITGB2, SSR4P1, MIR6815, SLC19A1, ENSG00000288885,
SPATC1L, ENSG00000228404, LSS, MCM3AP-AS1, C21orf58, PCNT, DIP2A, ENSG00000289421, PRMT2, CLTCL1, ENSG00000287146, HIRA, MRPL40, UFD1-AS1, C22orf39, GNB1L, ENSG00000289960, TXNRD2, ARVCF, TANGO2, SNAP29, PI4KA, LZTR1, AC002470.1, THAP7,
THAP7-AS1, IGLV9-49, ZNF280B, RAB36, BCR, BCRP8, GUSBP11, ENSG00000290440, ZNF70, CHCHD10, MIF, LRP5L, ASPHD2, CCDC117, XBP1, Z93930.2, ZNRF3, NF2, OSM, TBC1D10A, SF3A1, CCDC157, MTFP1, SEC14L4, SELENOM,
PISD, DEPDC5, YWHAH, YWHAH-AS1, FBXO7, TOM1, AL008635.1, Z82244.1, AL022313.2, IFT27, NCF4, CSF2RB, MPST, ENSG00000231467, CYTH4, GGA1, PDXP-DT, PDXP, LGALS1, POLR2F, C22orf23, MAFF, CSNK1E, KDELR3, DMC1,
CBY1, FAM227A, SUN2, NPTXR, APOBEC3B, CBX7, ENSG00000261202, RBX1, MIR1281, L3MBTL2, RANGAP1, ZC3H7B, TEF, PMM1, WBP2NL, TCF20, CYB5R3, ARFGAP3, MCAT, TTLL12, SULT4A1, PARVB, PARVG, RTL6, NUP50,
NUP50-DT, AL008718.2, ATXN10, LOC124905134, GTSE1, GTSE1-DT, CERK, BRD1, BX539320.1, PIM3, MOV10L1, TRABD, SELENOO, TRABD-AS1, DENND6B, CHKB, CHKB-DT, IL5RA, LOC124906209, AC026202.2, SRGAP3, SRGAP3-AS4, SETD5, BRPF1, JAGN1,
BRK1, VHL, TATDN2, ENSG00000289763, VGLL4, MKRN2, RAF1, ENSG00000290072, IQSEC1, NUP210, HDAC11, HDAC11-AS1, CHCHD4, TMEM43, ENSG00000228242, ENSG00000290044, SH3BP5, AC090945.1, TBC1D5, UBE2E2, UBE2E2-DT, RPL15, NKIRAS1, NR1D2, SLC4A7,
TGFBR2, CMTM6, CNOT10, GLB1, TMPPE, MLH1, EPM2AIP1, LRRFIP2, GOLGA4, GOLGA4-AS1, EXOG, CSRNP1, AC092053.2, SLC25A38, AC104850.2, ZNF620, AC099541.1, TRAK1, RPL7AP83, SEC22C, ENSG00000289558, ZNF852, ZNF660, ENSG00000186448, ENSG00000233509,
ZNF502, SACM1L, ENSG00000230530, LZTFL1, AC099782.2, FYCO1, ENSG00000288717, CCRL2, CCR5AS, CCDC12, SETD2, ENSG00000227398, KIF9, KLHL18, SMARCC1, PLXNB1, ENSG00000164053, AC134772.1, CELSR3, ENSG00000228350, PRKAR2A, PRKAR2A-AS1, P4HTM, LOC124909376, WDR6,
DALRD3, NDUFAF3, USP4, IP6K1, GNAI2, LINC03143, SEMA3B, MIR6872, MAPKAPK3, MANF, ENSG00000288988, PARP3, ABHD14B, ACY1, DUSP7, POC1A, NISCH, UQCC5, GLT8D1, SPCS1, TASOR, ARHGEF3, DENND6A, DENND6A-DT, PDHB,
CFAP20DC, ENSG00000243295, ATXN7, SCAANT1, PSMD6, PRICKLE2, SUCLG2, SUCLG2-DT, EOGT, ENSG00000244513, MITF, PPP4R2, GBE1, CHMP2B, CGGBP1, C3orf38, RIOX2, CLDND1, CLDND1-AS1, CPOX, FILIP1L, NIT2, TMEM45A, TFG, CEP97,
NXPE3, NFKBIZ, RDUR, BBX, CD47, RMP64, NEPRO-AS1, AC093010.2, ENSG00000288896, B4GALT4, LRRC58, BTNL12P, HCLS1, EAF2, IQCB1, FAM162A, MIX23, KPNA1, LOC107984000, SLC49A4, ENSG00000229048, FAM86JP, LINC02614, AC092903.2, LOC105374088,
CHCHD6, PLXNA1, MCM2, TPRA1, ABTB1, SEC61A1, RAB7A, COPG1, HMCES, AC137695.3, ENSG00000206417, MRPL3, LOC105374114, CPNE4, UBA5, ACAD11, SRPRB, AC080128.2, AMOTL2, ANAPC13, CEP63, MSL2, SLC35G2, ARMC8, TFDP2,
GK5, TRPC1, AC072028.1, CHST2, DIPK2A, HLTF, HLTF-AS1, HPS3, COMMD2, SELENOT, SIAH2, ENSG00000289005, ENSG00000289885, SLC33A1, ENSG00000284952, LOC105374174, SSR3, LINC00881, ENSG00000289409, AC092944.1, GFM1, MFSD1, AC080013.5, IL12A, C3orf80,
IL12A-AS1, KPNA4, KRT8P12, TERC, Telomerase-vert, PHC3, PRKCI, SKIL, RPL22L1, EIF5A2, AC061708.1, FNDC3B, ECT2, ZMAT3, KCNMB3, ZNF639, TTC14, TTC14-DT, ATP11B, ENSG00000240063, LAMP3, SNHG33, KLHL24, YEATS2, ALG3,
EEF1AKMT4, EEF1AKMT4-ECE2, THPO, ENSG00000289500, EPHB3, TMEM41A, TMEM41A-DT, LIPH, ENSG00000197099, RFC4, GMNC, CCDC50, LOC102724877, XXYLT1-AS2, ACAP2, PPP1R2, AC069213.1, TNK2, ENSG00000260261, PCYT1A, NAA50P2, FBXO45, WDR53, NRROS, ENSG00000288990,
PIGX, CEP19, FYTTD1, RUBCN, CTBP1, CTBP1-DT, SLBP, LETM1, NSD2, POLN, HAUS3, ENSG00000290263, ZFYVE28, NOP14, GRK4, HTT, HTT-AS, LYAR, ZBTB49, MRFAP1, MRFAP1L2, LINC02482, S100P, ENSG00000279859, TADA2B,
GRPEL1, ABLIM2, ENSG00000290015, SH3TC1, FAM86KP, LOC105369250, WDR1, ENSG00000289865, ZNF518B, ENSG00000287154, CPEB2-DT, CPEB2, FBXL5, TAPT1, TAPT1-AS1, LAP3, NCAPG, DCAF16, LCORL, PI4K2B, SEPSECS, ENSG00000281501, RBPJ, STIM2, STIM2-AS1,
RELL1, LINC01258, WDR19, ENSG00000249207, SMIM14, SMIM14-DT, UBE2K, LINC02265, MIR4802, APBB2, TMEM33, ENSG00000249771, NFXL1, CNGA1, NIPAL1, TEC, DCUN1D4, SNORA26, DANCR, LOC107986281, MIR4449, SRD5A3, ENSG00000288695, SRD5A3-AS1, TMEM165,
CLOCK, ENSG00000272969, SRP72, ENSG00000289393, POLR2B, CENPC, RUFY3, GRSF1, CXCL2, ENSG00000289241, AREG, SDAD1, NUP54, ENSG00000286074, CNOT6L, ENSG00000289379, MRPL1, PAQR3, ENSG00000249307, ENSG00000284516, HNRNPD, ENSG00000272677, LIN54, PLAC8, ABRAXAS1,
ARHGAP24, MAPK10, C4orf36, AFF1, ENSG00000284968, NUDT9, PPM1K, PPM1K-DT, HERC5, HERC3, NAP1L5, RAP1GDS1, ENSG00000214559, ENSG00000289532, EIF4E, METAP1, ADH5, LOC100507053, DNAJB14, NFKB1, AF213884.3, ENSG00000224207, MANBA, UBE2D3, ENSG00000246560,
CISD2, CXXC4-AS1, TET2, PPA2, HADH, LEF1, LEF1-AS1, SEC24B, SEC24B-AS1, NEUROG2, NEUROG2-AS1, ANK2, AC053545.1, ANKRD50, MFSD8, ABHD18, LARP1B, LOC101927259, JADE1, PCDH10, PCDH10-DT, SLC7A11, NOCT, ELF2, ENSG00000288785,
RAB33B, RAB33B-AS1, ENSG00000145391, AC112236.2, ELMOD2, USP38, USP38-DT, SMARCA5, OTUD4, NR3C2, LRBA, SH3D19, TMEM154, PLRG1, PPID, TMA16, TMEM192, KLHL2, DDX60L, ENSG00000198948, CDKN2AIP, LINC02363, AC084871.1, SNX25, CFAP97,
SORBS2-AS1, SLC9A3-OT1, ENSG00000225138, BRD9, TRIP13, ENSG00000279908, LPCAT1, MRPL36, MED10, ENSG00000287031, MARCHF6, MARCHF6-DT, DAP, DAP-DT, TRIO, ANKH, ENSG00000272057, ZNF622, ENSG00000289112, BASP1, BASP1-AS1, C5orf22, DROSHA, AMACR, ENSG00000289791,
TTC23L, TTC23L-AS1, DNAJC21, NIPBL-DT, NIPBL, NUP155, PRKAA1, ENSG00000288911, RPL37, OXCT1, ENSG00000248668, RIMOC1, FBXO4, AC008875.3, ENSG00000286656, ENSG00000289206, ENSG00000177738, ANXA2R, ANXA2R-AS1, ZBTB35, NNT, ENSG00000248092, PELO-AS1, ENSG00000249069, CDC20B,
MIR449C, ANKRD55-AS1, IL6ST-DT, SETD9, AC008937.1, PDE4D, ELOVL7, ZSWIM6, ENSG00000288936, KIF2A, ENSG00000288643, DIMT1, SREK1IP1, CWC27, MAST4, ENSG00000248884, CDK7, AK6, RAD17, TAF9, TNPO1, BTF3, ENSG00000272525, HEXB, ANKRD31,
IQGAP2, IQGAP2-AS1, TBCA, LHFPL2, TENT2, SERINC5, ENSG00000288741, ZFYVE16, ENSG00000289317, AC026726.1, ATG10, XRCC4, TMEM167A, TMEM161B, TMEM161B-DT, MEF2C-AS2, MEF2C, MEF2C-AS1, LYSMD3, ADGRV1, AC123595.1, AC123595.2, LUCAT1, ARRDC3-AS1, ARSK,
SKIC3, RFESD, FABP5P5, CAST, ST8SIA4, ENSG00000289912, GIN1, PPIP5K2, ENSG00000272523, ENSG00000289260, SRP19, DCP2, PGGT1B, AC008494.3, FEM1C, ARL14EPL, TNFAIP8, HSD17B4, SNCAIP, ENSG00000272139, SNX2, CEP120, LMNB1, LMNB1-DT, MARCHF3,
SLC12A2, SLC12A2-DT, CDC42SE2, FNIP1, ENSG00000273217, ENSG00000279584, LINC02863, IRF1, RAD50, TH2LCRR, SHROOM1, HSPA4, ENSG00000279691, AC113410.4, ENSG00000288758, VDAC1, AC008608.2, TCF7, SKP1, CAMLG, TXNDC15, MACROH2A1, AC026691.1, VTRNA2-1, Vault-3,
SMAD5, ENSG00000275646, ENSG00000277524, PKD2L2, ENSG00000250159, FAM13B, ENSG00000246323, RNU6-1148P, BRD8, KIF20A, ETF1, ENSG00000289155, CTNNA1, CTNNA1-AS1, RNU5B-4P, STING1, AC008667.3, AC008667.4, CYSTM1, EIF4EBP3, SRA1, TMCO6, WDR55, AC005618.1, DIAPH1,
ENSG00000228737, FCHSD1, DELE1, GNPDA1, NR3C1, YIPF5, KCTD16, ENSG00000247199, CSNK1A1, MIR378A, SLC26A2, TCOF1, ENSG00000254333, SYNPO, ANXA6, GM2A, ATOX1, G3BP1, LOC100652758, MRPL22, HAVCR2, MED7, CYFIP2, CLINT1, EBF1,
LINC02202, MAT2B, PANK3, SPDL1, ENSG00000288615, LINC01366, LOC100128059, NPM1, MIR3912, FGF18, DUSP1, ERGIC1, ATP6V0E1, BNIP1, ENSG00000253172, STC2, BOD1, NOP16, HIGD2A, CLTB, FAF2, RN7SL684P, NSD1, MXD3, HNRNPAB,
ENSG00000289390, PHYKPL, ZNF879, RUFY1, CANX, HMGB3P22, MGAT4B, SQSTM1, MAPK9, MAPK9-DT, MGAT1, ENSG00000280161, LINC00847, HEIH, LINC01962, ENSG00000250222, DUSP22, ENSG00000287265, GMDS, GMDS-DT, WRNIP1, ENSG00000271361, ENSG00000288612, RIPK1, ENSG00000272277,
TUBB2A, RPS25P7, PRP4K, AL138831.1, CDYL, CDYL-AS1, FARS2, LYRM4, ENSG00000279368, AL158817.1, SSR1, RIOK1, CAGE1, TXNDC5, BLOC1S5, BLOC1S5-TXNDC5, SLC35B3, ENSG00000285219, PAK1IP1, C6orf52, TMEM14B, TMEM14B-DT, ENSG00000272162, MAK, TMEM170B,
PHACTR1, LOC100130357, ENSG00000145979, ENSG00000289257, GFOD1, ENSG00000237786, SIRT5, RANBP9, CD83, ENSG00000271888, DTNBP1, TPMT, KDM1B, MBOAT1, ENSG00000227803, CDKAL1, TDP2, ACOT13, GMNN, TRIM38, H3C1, H4C1, H2BC6, ENSG00000283064, H2AC7,
H2BC7, ENSG00000282988, H2BC8, H2AC8, LOC101928743, BTN3A2, BTN3A1, BTN3A3, ENSG00000290055, HCG11, HMGN4, LINC00240, ENSG00000287966, ZNF391, GPR89P, H2BC14, H2AC14, H4C11, H4C12, H1-5, H3C12, H2BC17, H2AC17, ZSCAN31, ENSG00000289467,
ENSG00000290051, TRIM27, ENSG00000204709, GABBR1, AL645939.4, AL645939.5, ENSG00000270604, HLA-E, LINC02569, MRPS18B, PPP1R10, DHX16, SFTA2, ENSG00000233529, HLA-C, ENSG00000288813, HLA-B, ENSG00000271581, MICA, ENSG00000288587, DDX39B, DDX39B-AS1, SNORD84, ENSG00000227198, GPANK1,
CLIC1, VWA7, HSPA1A, HSPA1L, HSPA1B, ENSG00000289829, SNHG32, NEU1, C2, RNF5, AGPAT1, GPSM3, HLA-DOB, TAP1, AL645941.1, HLA-DPB1, HLA-DPB2, ENSG00000291111, HSD17B8, VPS52, RPS18, B3GALT4, PFDN6, WDR46, MIR6834,
TAPBP, DAXX, SYNGAP1, LINC00336, LEMD2, ENSG00000288879, RPS10, RPS10-NUDT3, SNRPC, BLTP3A, ANKS1A, FKBP5, MAPK14, BRPF3, ENSG00000246982, SRSF3, CDKN1A, DINOL, PPIL1, MTCH1, PIM1, CCDC167, ZFAND3, ZFAND3-DT, GLO1,
KCNK5, ENSG00000237947, OARD1, NFYA, TFEB, PGC, ATP6V0CP3, RRP36, CUL7, SRF, TTBK1, ABCC10, LRRC73, YIPF3, XPO5, POLH, LOC124901321, LINC03040, ENSG00000231881, SLC35B2, TNFRSF21, EFHC1, PAQR8, TRAM2, TRAM2-AS1,
BEND6, PRIM2, PHF3, SMAP1, KCNQ5-AS1, CDC50A, TMEM30A-DT, SENP6, MYO6, PHIP, AL356776.2, HMGN3, HMGN3-AS1, LCA5, AL391840.3, SH3BGRL2, AL132875.3, BCKDHB, TENT5A, LINC02542, DOP1A, PGM3, RWDD2A, CYB5R4, SYNCRIP,
ENSG00000271793, CGA, ZNF292, LOC124901355, AKIRIN2, PNRC1, UBE2J1, LYRM2, CASP8AP2, BACH2, ENSG00000260271, UFL1, ENSG00000233797, NDUFAF4, KLHL32, FBXL4, ASCC3, ENSG00000260000, HACE1, ENSG00000271099, ENSG00000284999, PRDM1, RTN4IP1, MTRES1, BEND3,
PDSS2, SEC63, ENSG00000272476, OSTM1, AFG1L, RPF2, FYN, FYN-DT, TUBE1, FAM229B, TSPYL1, GOPC, NUS1, ENSG00000289372, CEP85L, MAN1A1, AL078600.1, HSF2, TRMT11, LAMA2, L3MBTL3, SAMD3, EPB41L2, AKAP7, STX7,
TBPL1, LOC128092253, SGK1, MYB, LOC124901407, PDE7B, MTFR2, BCLAF1, LOC124901408, MAP7, MAP7-AS1, ENSG00000283265, ENSG00000220412, LINC02539, ABRACL, PLAGL1, STX11, EPM2A, AL023806.1, FBXO30, EPM2A-DT, AL138916.1, LOC124901426, TAB2, KATNA1,
LATS1, LOC645967, PCMT1, LRP11, RAET1E-AS1, ENSG00000216621, ULBP2, ULBP1, RAET1K, IYD, MTHFD1L, DCPH1, RMND1, FBXO5, AL080276.2, MTRF1L, RPL31P29, SCAF8, ARID1B, AL355297.2, MIR4466, SNX9, TMEM181, DYNLT1, SYTL3,
EZR, EZR-AS1, AL627422.2, LINC02901, SOD2, WTAP, ACAT2, SOD2-OT1, MRPL18, TCP1, IGF2R, LOC102724087, AGPAT4, ENSG00000270419, QKI, SFT2D1, LOC100289495, RPS6KA2-IT1, CEP43, Z94721.1, ENSG00000272980, Z94721.3, AL121935.2, LINC01558, AFDN,
WDR27, C6orf120, ENSG00000285733, PHF10, AL354892.1, AL354892.2, PSMB1, DNAAF5, PRKAR1B, SUN1, GET4, ADAP1, COX19, AC073957.1, GPR146, MAFK, FOXK1, AP5Z1, RNF216P1, FBXL18, AC006483.2, FSCN1, RNF216, RNU6-218P, KDELR2,
ZNF12, TMEM106B, ARL4A, ENSG00000271253, ETV1, AHR, LOC101927609, ENSG00000283321, SNX13, ENSG00000279048, ITGB8, SP4, ENSG00000290069, TOMM7, ENSG00000286703, KLHL7, ENSG00000230658, OSBPL3, ENSG00000288962, CREB5, FKBP14, MINDY4, LSM5, AVL9, NT5C3A,
BBS9, RP9, ENSG00000228015, MATCAP2, ELMO1, VPS41, RALA, AC004837.4, CDK13, ENSG00000259826, MPLKIP, SUGCT, ENSG00000289403, ENSG00000290065, STK17A, URGCP, URGCP-MRPS24, UBE2D4, POLR2J4, ENSG00000273432, ENSG00000290872, MIR6838, POLD2, DDX56, TMED4,
AC004938.2, ZMIZ2, PPIA, H2AZ2-DT, SNHG15, HUS1, UPP1, AC020743.2, FIGNL1, ENSG00000290114, ZNF713, ENSG00000249773, NIPSNAP2, CCT6A, PSPH, CHCHD2, CCT6P1, CCT6A2P, GUSB, ASL, CRCP, ENSG00000290090, TMEM248, ENSG00000291153, PMS2P4,
TYW1B, NSUN5, BCL7B, ABHD11, CLDN4, HIP1, STYXL1, MDH2, YWHAG, SEMA3C, ELAPOR2, DMTF1, DMTF1-AS1, TMEM243, AC003991.1, CLDN12, ENSG00000273299, AC002456.1, CDK14, FZD1, MTERF1, LOC112267986, AKAP9, CYP51A1, CYP51A1-AS1,
ANKIB1, KRIT1, ENSG00000285953, ENSG00000289027, PEX1, RBM48, CDK6-AS1, TECPR1, BAIAP2L1, SMURF1, PTCD1, CPSF4, ZNF655, ENSG00000272647, ZKSCAN1, TAF6, CNPY4, PMS2P1, ENSG00000272752, ENSG00000290682, LRCH4, FBXO24, PCOLCE, TRIP6, MIR6875,
MUC12-AS1, SH2B2, ORAI2, FAM185A, AC105052.5, PMPCB, ORC5, ENSG00000228393, NAMPT, NAMPT-AS1, AC005050.3, CCDC71L, PNPLA8, ENSG00000279086, LSM8, TSPAN12, FAM3C, IQUB, ASB15-AS1, ZNF800, ARF5, IMPDH1, HILPDA, HILPDA-AS1, ENSG00000273184,
TSPAN33, AHCYL2, NRF1, AC078846.1, SSMEM1, MEST, MKLN1, SLC35B4, AGBL3, WDR91, NUP205, STMP1, TRIM24, ZC3HAV1, CASP2, ENSG00000231840, ZYX, FAM131B-AS2, TCAF1, EZH2, ZNF398, ZNF783, LOC155060, ZNF746, ZNF767P,
ZNF862, ATP6V0E2, ATP6V0E2-AS1, ZNF775, LOC728743, PRKAG2, KMT2C, ACTR3B, ENSG00000289146, INSIG1, INSIG1-DT, RNF32-DT, RNF32, MNX1, ENSG00000243479, UBE3C, LOC105375610, NCAPG2, ERICH1, CLN8, KBTBD11-OT1, MCPH1, MCPH1-DT, AGPAT5, ENSG00000249898,
PRAG1, PPP1R3B, TNKS, XKR6, FAM167A, BLK, NEIL2, AC069185.1, LONRF1, MICU3, ENSG00000289225, INTS10, ATP6V1B2, DOK2, XPO7, NPM2, SLC39A14, PPP3CC, LOC105379321, RHOBTB2, CHILL1, TNFRSF10A, TNFRSF10A-DT, ENTPD4, ENSG00000253390,
MIR6876, KCTD9, CDCA2, PPP2R2A, BNIP3L, SDAD1P1, TRIM35, PTK2B, DUSP4, ENSG00000285601, LOC107986935, LEPROTL1, ENSG00000289334, GTF2E2, UBXN8, TTI2, SNORD13, RNF122, ENSG00000233170, RAB11FIP1, EIF4EBP1, NSD3, AC087623.2, LINC03042, TACC1,
PLEKHA2, GOLGA7, GPAT4, ENSG00000253133, KAT6A, AP3M2, RNF170, HOOK3, HGSNAT, UBE2V2, PCMTD1, ENSG00000228801, RGS20, LYN, CHCHD7, PLAG1, BPNT2, SDCBP, NSMAF, RAB2A, ENSG00000251396, CHD7, AC022182.1, GGH, ARMC1,
AC084082.1, MYBL1, VCPIP1, C8orf44-SGK3, SGK3, ARFGEF1, ARFGEF1-DT, TRAM1, LACTB2-AS1, LACTB2, XKR9, ENSG00000285579, RPL7, RDH10, STAU2, UBE2W, ENSG00000258677, ENSG00000286113, PEX2, ENSG00000288756, AC062004.1, LOC124901966, TPD52, PAG1, ZFAND1,
LRRCC1, CA13, ENSG00000258256, RMDN1, PARAIL, RIPK2, NBN, DECR1, PIP4P2, RBM12B, RBM12B-DT, RBM12B-AS1, TMEM67, GEM, NDUFAF6, CPQ, POLR2K, MIR4471, PABPC1, ENSG00000202360, ZNF706, NCALD, UBR5, ENSG00000253669, ATP6V1C1,
AP003550.1, LRP12, OXR1, EBAG9, EBAG9UORF, MIR3610, EXT1, MTBP, MRPL13, HAS2-AS1, ZHX2, ENSG00000272384, DERL1, AC068228.3, ZHX1, ATAD2, SQLE, SQLE-DT, PCAT2, PVT1, MIR1207, LOC124902027, EFR3A, DNAAF11, ENSG00000225259,
ENSG00000280326, PTK2, DENND3, DENND3-AS1, GPR20, JRK, GLI4, NAPRT, ENSG00000279605, PYCR3, PUF60, ENSG00000287222, PLEC, EXOSC4, AC109322.1, MIR6847, ENSG00000290230, SHARPIN, MAF1, HSF1, BOP1, TONSL, SLC33A2, C8orf82, ZNF7,
ZNF16, ZNF252P-AS1, ZNF252P, KANK1, SMARCA2, RFX3, ENSG00000232104, ENSG00000288963, PLPP6, RCL1, PLGRKT, RIC1, INCR1, ERMP1, AL354707.1, SAXO1, RRAGA, PLIN2, MLLT3, FOCAD, FOCAD-AS1, PLAA, IFT74-AS1, RIGI, DNAJA1,
AQP3, SUGT1P1, DCAF12, NUDT2, KIF24, GALT, ENSG00000258728, ATOSB, ENSG00000288586, GBA2, RGP1, AL133410.2, TMEM8B, FAM221B, ENSG00000285645, GNE, AL512604.3, EBLN3P, GRHPR, ENSG00000291061, PIP5K1B, PABIR1, TJP2, APBA1, AL162412.1,
SMC5, ENSG00000268364, ENSG00000289159, CEMIP2, ABHD17B, C9orf85, ZFAND5, ENSG00000288865, C9orf40, RFK, GCNT1, VPS13A, VPS13A-AS1, GNA14-AS1, TLE4, KIF27, AGTPBP1, TUT7, AL353752.2, CDK20, SECISBP2, AL158071.4, ENSG00000289123, CENPP, NOL8,
FAM120A, PTPDC1, SLC71A2, ENSG00000158169, AL161729.2, ERCC6L2-AS1, ERCC6L2, HABP4, PRXL2C, SLC71A3P, TDRD7, AL512590.3, ANP32B, NANS, ANKS6, TGFBR1, SEC61B, ALG2, ENSG00000277465, AL359710.1, STX17, ENSG00000255145, MSANTD3, NIPSNAP3A, TMEM38B,
RAD23B, TMEM245, SUSD1, ENSG00000225513, PTBP3, HSDL2, KIAA1958, ENSG00000230185, POLE3, C9orf43, ATP6V1G1, TRIM32, ASTN2, TRAF1, AL359636.1, AL359636.2, PDCL, STRBP, NEK6, PSMB7, MIR181A2HG, NR6A1, RPL35, ARPC5L, GOLGA1,
SCAI, RABEPK, SNORA65, SH2D3C, FPGS, AL360268.1, CIZ1, DNM1, SLC27A4, CERCAM, SET, ENDOG, NUP188, DOLK, CRAT, PTPA, AL161785.2, FNBP1, FUBP3, FAM78A, POMT1, TTF1, GTF3C5, LOC105376306, RALGDS,
CACFD1, BRD3, RNU6ATAC, MRPS2, PIERCE1, UBAC1, LINC02846, TMEM250, SNAPC4, PMPCA, ENTR1, SNORA17A, SNORA17B, ENSG00000281808, FBXW5, C8G, SAPCD2, UAP1L1, TOR4A, NSMF, MRPL41, ZMYND19, GTPBP6, ENSG00000289620, ARSF,
HCCS, HCCS-DT, ENSG00000289959, TCEANC, GEMIN8, ZRSR2, AP1S2, GRPR, RBBP7, SCML1, PHKA2, ENSG00000286724, RPS6KA3, SMS, CXorf58, APOO, KLHL15, ZFX, ZFX-AS1, GK, TAB3, BCOR, MAOA, KRABD4, UBA1,
CDK16, ZNF41, ENSG00000196741, SYN1, ZNF81, ZNF630, AC244636.3, PORCN, PORCN-DT, RBM3, AC115618.1, WAS, SLC35A2, GRIPAP1, TFE3, MAGED1, KANTR, AL591212.1, PHF8, TSR2, GNL3L, PFKFB1, APEX2, USP51, ENSG00000288739,
SPIN4, ARHGEF9, LOC128031833, OPHN1, PJA1, DLG3-AS1, SNX12, IL2RG, ENSG00000285171, NONO, TAF1, CXCR3, JPX, ENSG00000274430, ENSG00000276784, ENSG00000215105, TAF9B, ITM2A, CSTF2, TIMM8A, ZMAT1, BEX4, BEX2, TCEAL9, TCEAL1,
SLC25A53, RADX, TSC22D3, NCBP2L, UBE2A, SEPTIN6, UPF3B, RNF113A, NDUFA1, ZBTB33, MCTS1, CHCHD2P1, XIAP, STAG2, ENSG00000232412, ENOX2, RAP2C, HPRT1, MOSPD1, RTL8C, RTL8A, SMIM10L2B, RBMX, SNORD61, FMR1,
FMR1-AS1, ENSG00000274086, IDS, EOLA1, ENSG00000241489, EOLA1-DT, MTM1, VMA21, AF274853.1, NSDHL, CETN2, ARHGAP4, HCFC1, TMEM187, MECP2, FLNA, SNORA70, DNASE1L1, TAFAZZIN, GDI1, FAM50A, FAM3A, SPRY3, TMLHE, VAMP7,
IL9R, FAM87B, ENSG00000290784, ENSG00000225880, LINC01128, ENSG00000230021, NOC2L, AL645608.1, AGRN, ENSG00000217801, AL645608.8, C1orf159, LINC01342, TTLL10, TTLL10-AS1, SCNN1D, INTS11, CPTP, MXRA8, VWA1, PRKCZ, SKI, MORN1, RER1, PANK4
